Set: Self-reported psoriasis 20002 1453
Species: Homo sapiens
Database: Enrichr library UK Biobank GWAS v1
Set type: genes mapped to variants associated with a trait
Resource: https://www.ukbiobank.ac.uk/tag/gwas/

Genes (36):
FBXO2, NFKBIA, C2, HLA-DRA, HLA-F, PGBD1, ETS1, LCE3D, RIGI, MICA, ANXA6, LEMD2, USH2A, ZNF322, TNIP1, BRD2, H2BC6, TRAF3IP2, ZNF311, SKIC2, OR14J1, HLA-DPA1, HLA-DRB5, HLA-A, REL,
H2BC13, TYK2, HLA-C, TRIM39, SH2B3, OR2J3, DDR1, H2BC11, RPP21, PSORS1C2, CARMIL1
